Organism: Homo sapiens
Source: Enrichr library MAGMA Drugs and Diseases
Set type: genes mapped to variants associated with a trait
Resource: https://github.com/nybell/drugsets/tree/main/DATA/GENESETS

Genes (33):
- AKT1 (AKT serine/threonine kinase 1)
- BRAF (B-Raf proto-oncogene, serine/threonine kinase)
- CDK4 (cyclin dependent kinase 4)
- ERBB2 (erb-b2 receptor tyrosine kinase 2)
- ESR1 (estrogen receptor 1)
- ESR2 (estrogen receptor 2)
- FGFR1 (fibroblast growth factor receptor 1)
- FGFR2 (fibroblast growth factor receptor 2)
- FGFR3 (fibroblast growth factor receptor 3)
- HRAS (HRas proto-oncogene, GTPase)
- KRAS (KRas proto-oncogene, GTPase)
- MAP2K1 (mitogen-activated protein kinase kinase 1)
- MTOR (mechanistic target of rapamycin kinase)
- NRAS (NRAS proto-oncogene, GTPase)
- PI4KA (phosphatidylinositol 4-kinase alpha)
- PIK3C2A (phosphatidylinositol-4-phosphate 3-kinase catalytic subunit type 2 alpha)
- PIK3C2B (phosphatidylinositol-4-phosphate 3-kinase catalytic subunit type 2 beta)
- PIK3C2G (phosphatidylinositol-4-phosphate 3-kinase catalytic subunit type 2 gamma)
- PIK3C3 (phosphatidylinositol 3-kinase catalytic subunit type 3)
- PIK3CA (phosphatidylinositol-4,5-bisphosphate 3-kinase catalytic subunit alpha)
- PIK3CB (phosphatidylinositol-4,5-bisphosphate 3-kinase catalytic subunit beta)
- PIK3CD (phosphatidylinositol-4,5-bisphosphate 3-kinase catalytic subunit delta)
- PIK3CG (phosphatidylinositol-4,5-bisphosphate 3-kinase catalytic subunit gamma)
- PIK3R1 (phosphoinositide-3-kinase regulatory subunit 1)
- PIK3R2 (phosphoinositide-3-kinase regulatory subunit 2)
- PIK3R3 (phosphoinositide-3-kinase regulatory subunit 3)
- PIK3R4 (phosphoinositide-3-kinase regulatory subunit 4)
- PIK3R5 (phosphoinositide-3-kinase regulatory subunit 5)
- PIK3R6 (phosphoinositide-3-kinase regulatory subunit 6)
- PTEN (phosphatase and tensin homolog)
- RB1 (RB transcriptional corepressor 1)
- SGK1 (serum/glucocorticoid regulated kinase 1)
- TP53 (tumor protein p53)

Gene list: Alpelisib
